Organism: Rattus norvegicus
Source: Rat Genome Database disease ontology annotations
Evidence codes: ISO sequence orthology

Genes annotated directly (1):
- Usp53 (ubiquitin specific peptidase 53): ISO from OMIM; ISO from ClinVar PMID:25741868

Disease: Progressive Familial Intrahepatic Cholestasis 7
An autosomal recessive liver disorder characterized by infantile-onset jaundice and itching associated with cholestasis, elevated alanine aminotransferase (ALT) and aspartate aminotransferase (AST), and normal gamma glutamyltransferase (GGT). Caused by homozygous or compound heterozygous mutation in the USP53 gene on chromosome 4q26.
Identifier: DOID:9002460
Synonyms: CHOLESTASIS, PROGRESSIVE FAMILIAL INTRAHEPATIC, 7, WITH OR WITHOUT HEARING LOSS; PFIC7; progressive intrahepatic cholestasis 7 with or without hearing loss; USP53-RELATED CONDITION
Parent terms: is a progressive familial intrahepatic cholestasis
